Organism: Sus scrofa
Source: TISSUES (Jensen lab), experiments channel; confidence from 1 to 5 (part 3 of 3)
Aspect: BrendaTissueOBO

Genes annotated directly: confidence 1, Array, continued:
WDR20, EPHB2, SLA-DQB1, SLA-11, BRK1, SRSF3, P2RX5, GTF3C4, SLC2A4, FAM204A, ZBTB39, CIZ1, IRAK3, C2CD2, ANAPC16, RNF149, LMAN1, APEX1, AAR2, PTGER3, GLO1, RAB36, HNRNPD, MPPE1, ROCK2,
RBBP6, PI4K2A, GMPPA, RNF2, HMGCS1, AHCTF1, NAA60, BTG1, NRDC, SLC9A8, THY1, IFT172, WNK2, SMAD9, NCK2, CD36, PHETA2, MIR1224, REV3L, I3LLG5_PIG, CRTC3, LRIG1, CSGALNACT2, SLC7A2, GUCA2B,
KCTD9, C1orf198, CYTH4, SSR1, PDS5B, WNT10B, GRAMD2A, I3LM43_PIG, C11orf52, NAA50, SDC3, IST1, AP3S2, PCSK5, MGA, ZNF565, CCPG1, DOK5, TEAD3, MBIP, WARS1, ZFYVE1, CARM1, NIPAL4, PEPD,
KCNE1, MAMLD1, EIF3E, ARFGEF2, SGSM1, PCBD1, VSTM4, GAA, CASC3, INO80, HAND2, SH3GLB1, LYZL6, ZCCHC14, TNS3, LOC100153598, LOC110259006, SND1, ZRANB2, PTRH1, GP1BB, VAPA, SLIT2, PDE8A, RPS6KC1,
PARK7, TMEM213, GBA2, ARFGEF1, MRPS22, TRAPPC8, SCAPER, KLF3, NBL1, EEF2, NRROS, KLF13, TNFRSF18, ARAF, FGFR1, RIGI, SSPN, SLC6A17, SOD3, SNX1, SRRT, CHPT1, PCYOX1, A0A287B6P1_PIG, LOC100626318,
SMARCAD1, IHH, CADM3, TLE4, SCAF11, TERF2, NRSN2, NRM, CNOT7, WDR87, TPST1, AHNAK2, STK35, ZNF664, BYSL, CENATAC, RAB7A, SCNN1A, EGFR, BTBD3, CHMP2B, RPL21, CYP2B6B, COL15A1, SPRYD7,
TTC13, GNPTG, GOLGA4, KIT, RPS2, NOTCH4, ssc-miR-199b-5p, MYLIP, DST, MANBAL, DKK2, APOD, RPS7, CKB, ITPRIP, CHIC2, SPINT2, EIF5, PLBD2, HYCC1, FBXO9, DHX16, MAZ, TPR, TP53BP2,
CLDN11, ALDH1L2, C3, SORCS1, FGF23, IVD, TRAF1, FCF1, MFNG, ODR4, PSEN1, ZNF70, MKKS, CEP295, NR3C1, LOC110257159, LOC100154128, PXMP4, HSD17B4, DEF8, KLHL2, SPAST, H2AC12, HADHA, TRAPPC9,
RPS25, SACM1L, CENPW, USPL1, DNAJC14, C4A, SOS2, GLIS2, SGPL1, NSDHL, DESI2, I3LKY7_PIG, CYB5R3, QRFP, RLIM, NHS, YPEL5, KREMEN1, LOC100517900, FXYD5, SLC10A7, H2AC20, EPB41L4B, FBXW11, RALA,
SLC25A28, SEC63, RFX7, ABR, ACADVL, CHST10, DCUN1D5, SLC7A8, SLC22A3, C1QL4, RNFT2, BAG2, FAM76A, C1QA, VDAC3, EPHX2, CPEB3, RASIP1, RPL24, ZFHX3, RAB3GAP1, SLC35B4, SLC22A17, ZNF827, NHERF2,
NABP1, CKM, CD4, HSF4, GPATCH2L, MIR181B-2, TMEM259, DUSP5, ARHGAP29, NFKBIA, AREL1, LANCL2, TAF9B, TP53BP1, PPFIBP1, ALG8, SCARA5, RPL27A, SCAF8, MOB1B, UNC45B, MED9, NDUFB8, EMC1, NEMF,
TM7SF3, ssc-miR-365-3p, NKAPD1, LOC100154182, ARG2, PRDM6, CAND1, SSR3, ARPC5L, RAB6A, CD59, EPC2, GLCCI1, KAT6A, EYA1, PLA2G2C, AKT1S1, TXNRD3, SPECC1L, RIMKLB, PCDH9, CNRIP1, RTF1, TOMM20, DGCR8,
B4GAT1, POPDC3, SLC16A5, INTS3, GAS7, RAB31, SLC30A4, PRPF3, MADD, PRORP, GIT1, TLK1, PWWP3B, PPT1, ITSN2, JADE2, ANKRD10, ZEB1, SLCO1A2, MARVELD3, MIR107, RSC1A1, EXOC7, SLC7A9, ZMYM3,
SPOPL, CPNE3, IGFBP4, PGM1, IDH3B, MYRIP, PRRT3, EIF1, DEPDC5, ARF6, PCBP4, LRRN4, SLC39A9, LRPPRC, CD84, CDK14, PTDSS1, LOC100517166, PIP4K2A, RASL11B, MIR130B, POLR2G, GUCY1A1, OGFOD2, LITAF,
FOXO4, TTLL1, GRAMD1A, ATP2A3, SNORC, MDM4, DCAF8, TAB3, GRIN2C, CYTH2, SUFU, BOD1L1, PPP1R9A, BROX, RNPS1, SRC, ATXN7, RHOA, OXA1L, IKZF2, ZSCAN26, EFNB2, IQCE, VTI1A, LOC100512195,
LPAR4, MTMR7, RETREG3, GTF2I, QPRT, DTNB, PCDH19, PRR30, TMEM184B, MTMR1, GARS1, RILPL1, ZNRF3, VPS35L, JAG1, UVRAG, UTP4, RAB30, BZW1, F11R, ANKRD28, PPP4R2, TAOK2, HNF4A, SSTR5,
SCYL2, ITGBL1, GLIPR1, GARIN5A, VIRMA, SERTAD2, USO1, THOC1, CHI3L1, WLS, GPC3, APBB2, COX5B, IPO5, ZFAND5, MNAT1, ATAD2B, CAPZA2, DYNC1LI2, AKIRIN1, MTHFR, NFASC, TRMT10A, A0A287BDP1_PIG, TGFBR1,
EYA3, NUP214, ANKRD13C, SCML1, MCM2, PAFAH2, MOSPD1, STAG2, RASL12, ITGB5, JPH4, SMARCC1, AKT3, DIPK2A, TMA7, DPT, ACOX1, FOXP4, STK38, KLHDC7B, CD302, ZC3H13, RECK, ST6GAL2, ZDHHC9,
TSKU, TRPC4AP, FUCA2, CNOT3, ACTR3, RING1, PLXND1, ULK1, ENO1, IL17D, SERINC1, RNF115, MSI2, ZMAT2, DAB2IP, ACSL4, EHD1, DHX15, RPL35, RAB22A, WDR7, RAPGEF2, GORASP1, RASSF2, CTDSP2,
UBL5, SCLY, NASP, CCDC149, ESYT2, TMEM87A, IL13RA1, KATNAL1, RNASET2, MDM2, FAM114A1, FRS2, PLEKHF1, NLGN1, FXYD3, ARIH2, PGAM1, OAS2, NOP10, MKNK1, FBH1, ADGRL1, STAT1, METTL16, RALY,
UBALD1, WDR86, RBM5, SYNM, LIG3, IQSEC1, UBE2J1, ADGRG6, ST7L, FBXO11, PRRT1, PLCE1, FBLN2, FDFT1, PPP6R1, ADGRF5, VEGFA, LOC100521688, ACO2, KNG1, CD44, ADCY9, HDAC7, NT5E, ATP5F1E,
VAC14, TCP1, RADIL, OGT, AGL, F10, NCKAP1, INTS9, DECR1, FGF2, CD3G, SF3B4, NPW, EGFL8, BDP1, LMO3, A0A5G2QBT0_PIG, MAP3K9, TMED8, PSME3, PRDM16, PAN2, MRPL48, HIC2, PLAC9,
PTPN11, DICER1, GXYLT2, HEATR5B, SLC5A1, MIR324, ACSS3, NAMPT, ERMAP, TAL1, RBL1, SSH1, TRAK2, TPPP, PRM1, RRP15, MMS19, LOC100519710, LOC100152566, TIAL1, ZFYVE21, TAP1, TAF15, RBM8A, NFXL1,
PRR14L, MKLN1, MRPL38, FAM234B, IBTK, PPWD1, LOC100518330, ARSJ, DUOX2, BCL9, MINPP1, IFT52, PTBP3, FAM135A, SNX5, PAFAH1B1, A0A286ZS45_PIG, ABCC2, NPEPL1, ING4, CITED2, FLRT3, FAM120A, USF3, GGA2,
PPA1, TMEM63B, ARMH3, SMAP2, LOC396787, BAG5, CHST3, DIABLO, KDM8, A0A287AX26_PIG, EDC4, SPATS2, SKIC2, ATP2B1, CLEC2D, WTAP, PARG, SMCP, PRPS1, CCDC43, DDX50, NCEH1, LOC100517649, PLPPR4, PRKCI,
KRT15, KLF4, ASAH1, RAB14, NAALADL2, KLF7, VWF, SLC25A11, GPX2, PPIL2, UBFD1, PARN, WDR26, NFS1, SLMAP, CLK2, MYBL1, NR1D1, POLR2C, STIM1, ARL2, WDR13, LOC100153340, CLSTN1, TPI1,
RBSN, UBP1, IGFBP6, A0A5G2QED1_PIG, PRAP1, CASZ1, DLK2, KPNA3, PPP1R12C, ITGB1BP2, RCSD1, MMP14, ASNS, SLC38A5, ZMIZ1, C12orf4, TMEM141, CLDN17, LSM1, NPR1, ACKR2, PRPF39, MAPKAPK5, PABPN1, ACVR2B,
FNDC3A, TRIM9, CLK1, TOX4, OFD1, ARRB2, ADGRL3, PLCB1, ZCCHC17, FXR1, FRRS1, KCTD10, TMEM214, DDX18, ATXN3, PTGES2, UHMK1, HNF1B, ACSF2, MED12L, DLG1, TXN2, MICAL2, HIBADH, SAP18,
IP6K1, ATP6V1G2, PA2G4, ATN1, LOC102167001, WDR47, PPP1R15B, EDF1, UPTI, ZFAND2B, ADAMTS12, ANKRD27, RNF145, WFDC2, LAMC3, CLC, R3HDM1, CWF19L2, HNRNPC, CPXM1, CDK4, PDHA1, LRPAP1, FAM174B, KRT18,
MED6, VAX1, ARPC4, EIF4A1, HPSE, ATP2C1, LOC100522569, SPCS2, RPLP1, XPNPEP3, RAP1GAP2, CLPX, CLEC3B, EPHX1, OBSL1, ATP5PB, TBC1D23, ADARB1, FGD3, PAK1, THOC2, NCOA3, LOC102165849, SUPV3L1, MTCH1,
UGCG, ABCB9, ABCA9, GLDN, CTSC, SLC35G1, IL17RA, MIR7-2, I3L7K4_PIG, MARCKS, DYRK2, LAMA2-2, GHR, TVP23C, CEP350, BCL2L11, ACP5, DDR1, PPP1R12B, MCCC2, SYF2, TRMT112, S100A6, PIGC, ARHGAP21,
ETS1, ATP6AP2, ACP1, POLH, GOLIM4, EDNRB, NFKBIZ, C5orf51, SPI1, MBD5, DNASE1L1, TRIM23, TSEN15, ALDH6A1, ZNF292, SHQ1, SAMD8, DYNC2H1, SFMBT2, BTBD7, BAZ2A, SMNDC1, WBP1, USP12, MTARC2,
IL1R1, TAX1BP1, ATG7, DLGAP2, ALCAM, LOC102164547, DXO, SLC41A3, TCHHL1, MED1, CDC73, SLC11A1, EHMT2, CRISPLD2, ANAPC1, UQCRC1, LRCH2, MORN4, IKZF5, CRAMP1, RTN4R, PM20D1, EIF4A3, TMEFF2, FAIM2,
SEC62, TASOR, NAA10, TMEM245, GRIA3, DMPK, HIF1AN, SHANK1, TRIB1, STK3, SLC39A1, C16orf72, JTB, SLC12A6, SH2B3, PNOC, ATP1B2, FCHSD2, RABEP1, MFSD6, TUSC1, CDK7, ZDHHC3, ROMO1, PGLYRP1,
LIN7C, UFSP2, TSC1, TUBG2, LARP4, MRTFB, BCLAF3, ERCC3, CYP2D6, COL4A6, HSPE1, CD2, HS6ST2, MYO5A, NLK, GPX7, NUAK1, P4HA3, F1RJS7_PIG, SYAP1, BFAR, LMF2, ANKRD40, STRN4, OSCAR,
PPP6C, KIF21B, DDX54, TESK1, HYCC2, CYTH1, DUSP18, CCDC39, PREX1, PRDM1, SARAF, FLRT2, SEC24C, PANK3, CHGA, ZMYM4, OGFRL1, NGEF, QDPR, CREBRF, MIR192, BACE1, TRUB1, GLIPR2, ADO,
CCN5, TWF1, ZFP14, RNF111, PYURF, PIGA, CALCOCO2, MROH1, SLC1A5, ATOSA, WIPF2, PRSS23, LOC110257935, DLL1, FH, SH3BGRL, SLC25A36, RMND5A, SLC30A7, ANGEL1, MRC2, SETD5, VPS26A, UBXN2B, LOC100154757,
GSK3A, MRPL39, K7GNK3_PIG, PCYT1A, PCGF2, YIPF1, DAAM2, PRDM4, CKMT1A, NPC2, DNHD1, IARS1, ZCCHC2, ARMCX3, ARF5, MAGEB18, WAC, RHOH, AASDH, SFXN3, NEMP2, IKZF4, MSH4, FICD, HMX3,
FUNDC2, SAP130, PIK3AP1, AP5S1, MAP3K20, PDPK1, DMTF1, NRXN2, MIR338, ARHGAP32, SIPA1L1, LOC100522887, ADGB, DPP4, SEMA6D, COMMD4, SLC1A1, HOXB3, TSHZ1, ZNF511, LOC100737988, ULK2, TM9SF4, TMBIM1, USP45,
LOC100511937, CCDC82, EPHB3, MAPK1IP1L, IRF3, SERINC3, XYLT1, FRZB, PCDH17, NPRL3, OR51E2, COX7A2L, SLC8B1, SEPTIN11, USP3, ATP5MF, PDE5A, CLPTM1, F1RF63_PIG, LOC110255232, WWP1, BANP, PHACTR2, IRAK4, ERO1A,
TLR2, JCHAIN, SLC35A5, DDX28, UBXN7, GOLM1, SHISAL1, HOXA2, DGKH, MX1, MMP15, PARP2, OR51F2, PABPC1L, ELF4, PPP3CA, TMEM63A, BRICD5, ATP6V0A2, H2AC21, ST8SIA1, VPS39, BTC, STXBP3, SLC8A1,
COQ10B, AIF1, ST7, EXOC6B, RBM6, TCF7L2, VPS4A, SLC50A1, RANBP9, LDB2, GMFB, MSMO1, SEMA3E, LIPM, EMC4, SNTB2, BMP7, USP19, PKIA, RNF181, HMGB1, DLAT, PRKAB2, TPX2, MEA1,
CACHD1, VDAC2, A0A5G2QQM5_PIG, WDR55, RNGTT, PAPSS2, PPM1L, HDAC6, VSIG4, DNAJA4, AAMP, COPS3, MIR124A-2, ZNF862, SECISBP2L, KDM1A, SERBP1, SEC14L1, LOC100524144, U2SURP, TRDMT1, C20orf194, NXF1, H2AW, NOP58,
HADH, FBXL3, LUC7L3, NDRG1, GPC1, RPE, TRAM1, CUEDC2, RAI14, ATP1B3, PAPPA, FAXDC2, TMTC2, SUSD6, TRPC1, LPGAT1, SMARCD1, PRKAR2B, CDK18, ARL15, HDAC5, GPSM3, FCER1G, TRIM8, UGGT1,
DOP1A, MPDZ, NAP1L1, PUM2, CDK10, CDK12, ZNF384, SEC24B, EP400, RASSF8, NOP53, SNX19, SMG7, MAD2L1BP, NIPAL1, OMD, ATL2, PPP2R2A, NT5DC2, ITPR3, ATG2B, NEXN, POM121C, TADA1, CPT1B,
ATRNL1, TPRA1, ZRANB1, RETREG1, VWA5B2, SET, ECPAS, MOSPD2, ACVR2A, NRBP1, RTCB, SLC3A1, PAXBP1, NDUFA9, BLOC1S2, PLA2G7, PDP1, CNOT2, EMCN, LRRC1, TNRC6B, UTRN, FGD6, TKTL2, PES1,
POFUT4, MAVS, DGKQ, BCAM, MMP23, RAPH1, FOXJ1, CDKN1B, BMP1, LONRF3, KIF5B, FBXL5, PALMD, CDS1, A0A5G2QDW9_PIG, FOXP3, GLYR1, NIT1, AHR, IGSF10, ARHGEF3, CAMK2G, DOCK7, BLTP3A, A0A286ZS34_PIG,
AP2B1, PEBP1, EXOC5, COPS2, USP15, PDIA4, KRT20, TRIM47, FAM177B, COX4I1, COQ6, VEZF1, MXD4, GALT, PDZD8, SPHK1, SUPT20H, LYPLA1, INF2, LAS1L, AMD1, ZSCAN29, THSD4, ASCC2, VPS72,
ARMCX2, PLOD1, CACNG8, OLFML2A, STAT2, M6PR, ITPA, RICTOR, CELSR1, E2F4, TPT1, VPS36, BMS1, ZBP1, SELENOM, ERGIC1, STK36, GRIPAP1, IL17B, LZTS1, PLXNC1, ECM1, TIPARP, LOC100513517, SRSF4,
LOC100513346, TMEM37, TMEM268, MRPS2, ZMYM2, SNRNP40, ssc-miR-92a, C1QTNF2, IRAK1, MCU, LOC100624131, EFHD1, WDR4, SRSF11, UBE3B, TMED4, GAMT, PERM1, ANK1, LOC100157785, SLC2A12, MAML2, HVCN1, PPIL3, LGALS1,
C1orf210, OR6V1, KCNC2, HEXA, MARF1, PIK3C2A, MADCAM1, DUSP3, PTTG1IP, ARPIN, HMOX1, PHRF1, SLC39A14, SCAF4, CSRNP3, LOC100152536, GGT5, PLEKHA1, VTN, RARA, AP1G1, MSL2, STAB1, ACAA2, FBXO33,
TBC1D5, LATS1, INTS12, LOC100524508, KLHL28, PHACTR3, CTSV, PRKG1, ELF2, RPL12, PI4KB, HIPK4, ADGRA2, HNRNPH3, PYGL, FBXL4, ZYG11B, KAT6B, ARPC5, ZBTB44, ANXA6, MCMBP, SEPTIN9, BCKDK, BSDC1,
SHTN1, EIF4EBP1, RASAL2, GSTA4, SMOC1, AUTS2, SACK1A, IFNGR1, SNRK, PIGN, ARHGEF2, FAT3, NEDD4L, OSBPL3, LOC100522225, F1S4M2_PIG, MMP13, MBNL2, CDC5L, GAK, SNAP23, DNAJA1, PPIL4, AGR2, TSPAN9,
LOC100154042, ATAD1, PHETA1, KDM7A, LMO4-2, PFN1, RNF26, GAL3ST1, ZNF142, CTTNBP2NL, MIR503, LOC100521140, MALT1, CIDEB, GPX8, WSCD1, ERGIC3, MAP2K4, EI24, POGZ, CCNDBP1, NOVA1, CDK6, HDAC4, PLPP5,
F8, ATP8A1, NDUFV2, EIF3A, RIT1, MXD1, TCEANC, CDK9, SGCD, SNX9, INPP5K, FAM178B, MBOAT2, IREB2, SS18, CD58, CAMSAP2, ACADSB, TBX20, FCHO2, MAST4, SH3KBP1, USP34, ATP2B4, NDFIP2,
VBP1, MGMT, SIKE1, TM9SF2, ZSWIM6, ASPH, TMEM231, YWHAH, PRPF40A, GFAP, PHF2, ASAP2, TAGLN2, NAXE, ATG5, KDR, MIR214, SEM1, UBAP2L, ATP13A3, OSTF1, DENND10, PFKL, KDM2A, SRP72,
CREM, COL11A2, SPPL3, LHFPL4, CASP10, RAB2A, MON2, LHPP, NBR1, NUP205, NUBP1, ND6, FBXO17, RBFOX2, CAPZA1, ATRN, OLFML3, NRIP1, NDUFS4, NPEPPS, CERS5, LOC100522263, SESTD1, GNAI3, SUCLG1,
ELL2, ARHGEF16, ESS2, RHEB, DPCD, MEOX2, SARM1, COX7C, BAIAP2L2, EXOC1, AKAP10, MORC2, DPM1, SLC30A5, RPS18, WRN, DAB1, LOC102162486, OSTM1, FMR1, AK4, FIP1L1, SETD3, PAFAH1B2, NIBAN2,
GDI2, ACTN2, MYO9A, MTHFD2L, NFYC, LOC100155572, SOD1, PTGFRN, CCNK, SENP5, TXNDC12, RCOR1, TMEM131, MTMR11, WSB2, USP40, A0A5G2R0J5_PIG, PIP4K2B, BTBD9, RER1, NHEJ1, SNRNP200, CDH11, GNG10, SLC44A1,
BNIP3, TPPP3, RHNO1, TLCD3B, MTUS1, ASPDH, LOC100515643, ZFHX4, PITPNA, PLSCR4, ADAM9, KDM4A, C6orf89, TCERG1, MAPK6, TAF2, PREP, XPO7, MED14, CCT5, RNF41, PRR13, PAPOLA, SP3, RPP21,
KIF13B, BBC3, CARF, RBM10, FGFR1OP2, ZDHHC20, NOVA2, SPON1, MMS22L, MIA3, NBN, SH3PXD2B, MIR27A, SERPINB9, DACT1, PIGR, PSMD10, RCOR3, LAMTOR5, AGPAT4, ATP23, UGDH, ABCF3, MAPK4, DEDD,
PLS1, SLC5A9, FAM170B, KLHL22, FAM13A, MLLT10, ELF1, MAP3K7, GK, ELOB, RNF125, CITED1, TP53INP1, LSM6, TYROBP, ADCY6, INPP5J, PPARG, NOM1, SDF4, UQCC2, GLYCTK, CEP192, KMT2C, PTPRA,
SYNE2, CLIP1, APOA1, GALNT16, LRR1, PCSK7, UBE2W, LDB1, PTPN1, SMIM11, PDCD11, ZNF18, HEXD, ssc-miR-139-5p, UQCRC2, SNX27, PBXIP1, C8orf37, TG, SAR1A, EHD4, CASTOR1, ANKIB1, BMP6, MESD,
KDM5C, TNFRSF12A, ZBTB43, CZIB, CD55, ACVR1, CLDN5, MAPK10, SH3RF1, MLXIP, CYBB, ZNF609, EIF4A2, CREBBP, GBA1, SLC30A6, PARP1, DPP10, AFTPH, SCART1, TRPS1, SEC16B, LRRC41, ISLR, PEX1,
PPP1R3D, RANBP10, MBNL3, RIC3, LOC100624152, ADAMTS10, KIAA1671, DOCK5, CEBPG, MAPKAPK2, ZNF318, CREG1, MGAT5, GALR3, RPS23, KLHDC3, DTNBP1, PLOD3, MRAP2, PDPR, PINX1, TANC1, RYBP, ITGA6, NUDT7,
SCN8A, SLIRP, CACNA2D1, MAN1A1, FUT8, POLR2A, CNPPD1, IL4R, MAGI2, PPM1F, POC1B, AAK1, TAOK3, TUT7, TMTC1, NME1, CCDC71L, BCAT2, LOC100524431, ROBO1, POLR2M, SMYD2, PLK2, PRP4K, PTEN,
C2, LRRC58, NKD1, SYNGR1, CLCN3, LRRFIP1, ATP2B3, MIR370, VPS29, PEAK1, RXRB, LOC100156664, ABHD13, LMCD1, PLPBP, HR, RMI2, TIMP1, LRRC45, PCM1, TAF4, C14H12orf43, TATDN2, LOC100523079, COPZ1,
CHIC1, LPAR1, FZD7, TNFAIP3, CPLX1, PIGP, TRA2A, CHST11, SETD2, PRELID3B, LOC102165149, ASB6, NAGA, JPT2, SMPD4, SH3BP2, UBA6, NAA15, SZT2, SIDT1, PEG3, UBTD2, FBXO28, F1STV2_PIG, ANK2,
RIF1, CAMKK2, ENTREP3, FAM8A1, PXDN, ZBTB10, CWF19L1, ASH2L, DGCR2, LOC110258722, LOC100513868, MLF2, CUL1, TSLIG3A, SHC1, GPRIN1, COMT, ACIN1, NXN, PACSIN1, K7GSB8_PIG, EPHA7, RNF19A, CDCA7L, CHD4,
SCO1, CASK, HEY2, IGF2R, SLC33A2, A0A5G2R0P8_PIG, EPC1, ARMC9, TEX264, TCAF1, SCN7A, LOC100736710, ARSL, MRPL18, ADAMTS13, PISD, UST, SEMA5A, KDM5B, TRMT6, WASF2, UBE2Q1, AGPAT2, CTRC, TRIM39,
SLC25A43, PERP, SLC9A3, MRPS26, MESP2, APMAP, IFT46, THSD7A, NPR2, DENND4A, ACVR1B, PGAM5, SCMH1, KDELR1, PHC3, LGALS4, PSMF1, PPIG, CDK13, NR1D2, CMKLR1, PPP1R3B, HIGD2A, LIMK2, LSM2,
NTAN1, ANKRD60, LHFPL1, METTL3, SLC9A6, GYS1, CAPN7, DPP6, NCS1, HLCS, MAP7D1, KDM5A, MRPS21, UBE4A, TPP2, SYNPO2L, ARHGEF26, CSTF2T, LRCH3, UPF3B, RBPMS, AZI2, XPC, VIPR2, PIGU,
LRP10, SOX13, ACSL3, SLC49A4, ATP6V0C, SLC2A8, UAP1, EPHA5, GPR173, ITGA11, PROCR, DPEP1, LMO7, SSB, GCN1, PTPRG, CLIP3, ZCCHC24, ORMDL3, PJA2, ADGRD1, CUL7, MT1A, CNPY3, HPS3,
BRD3, I3L9Z6_PIG, GPANK1, CPEB4, MIR1343, INHBA, AARS1, ATP11C, SEC22C, PSMD3, STAT5B, GHSR, FKBP14, OSMR, CNTN1, CHMP2A, ARL6IP1, FAM20B, MED23, NID2, AGO2, SLC25A38, AIFM2, XRN1, PRKAR1A,
CSF3R, LOC100154323, BCLAF1, WDFY3, TXNRD1, PDZRN4, SCRN2, DCTN5, ADAMTS6, MEGF9, ATG13, TRMT2A, NCOR2, POGK, A0A5G2RNA6_PIG, EBF2, UBE3C, QTMAN, PUM3, WDR70, ITIH5, RAPGEF1, PRMT5, CCT3, ACSS1,
KIFAP3, TLE1, ANKFY1, CHD6, DCHS1, LRRC40, ECHDC1, NCOA4, DNAJC10, CLINT1, GYPC, DNAJB4, SUPT5H, GORAB, LOC100155823, PSMD7, STX16-NPEPL1, NCK1, ZC3H7A, PARP4, ABCA5, OAT, NFKBIL1, JAM3, XK,
CELF2, CCAR1, CCT8, C8orf82, CD79A, CHMP5, MAP2, HS2ST1, CNOT11, PLXNB3, LIMS2, TLR4, PTCHD1, AMIGO1, LOC100155759, TBC1D10A, FRMD4A, MIR133B, EPRS1, SLC43A2, SMARCC2, SDK1, IAH1, ATF6, MAGT1,
MECP2, TOMM22, TRERF1, INPPL1, PIP5KL1, A0A5G2QCF0_PIG, PSPC1, PKD1, MFGE8, LMBRD2, DIAPH3, JPH2, CIART, PRKAA2, WT1, KCNQ4, TEP1, GOLGA3, LPIN3, RNF103, CAPN15, LOC100515348, SSBP1, BCR, ZDHHC6,
MYO1E, SIGIRR, PDGFC, NDEL1, CD83, SBNO2, PITPNB, TIMM50, NAV1, SLC25A27, FIGN, FOXN2, MARCHF5, HES7, MRTFA, CNOT1, CPNE1

Genes annotated directly: confidence 2, Array (754):
FEM1B, TIMP3, FBXO21, EIF5A, BRD2, MMP2, EIF3L, HDAC9, HSPA8, RBM39, SIAE, TP23, HNRNPL, PDK3, APLP2, JMJD1C, PDIA3, REEP3, ACTN1, SYNE1, DDOST, PTPN14, RNF11, CDC42, TAOK1,
SLIT3, SPARCL1, SERPINF1, EXOSC7, FNDC3B, HECTD2, TM9SF3, SRPRA, KARS1, FBLN5, ATP5MC2, LAMB1, UBR4, SMARCA2, SLC2A3, PAK2, NOX4, WIPF1, KLF6, BPNT2, SDHA, MMP7, SYNJ2BP, CAPZB, HMBOX1,
RPL6, THBS1, HNRNPK, IRAG1, EXOC2, ZNF652, CNNM2, PLD1, DES, SCARB2, MFAP5, RHBDD2, MACF1, SCD5, TRAM2, ID2, SLA-6, RACK1, PCMTD1, ACTR10, CAPN2, CAP1, CHRDL1, PCBP1, CALD1,
HSP90B1, GC, PLOD2, PFKFB3, COL14A1, ATF6B, ARPC2, SLC40A1, MSL3, GNAI2, LAMA4, ABI3BP, GANAB, PHF20L1, LOC100515554, SH3PXD2A, RALGAPB, NUFIP2, ENPP1, EIF3K, TUBA4A, DCTN4, NCOA6, ETV6, PLS3,
SYTL2, MYH11, WSB1, MPZL1, LAPTM4A, TNRC6A, MAGED1, YIPF3, TGM2, RNF4, CYLD, SERP1, USP7, HACD2, DCAF7, MORF4L1, PRPF8, SMTN, CDC42EP3, GOSR1, THRA, PDLIM5, ARID5B, ADD3, ODF2,
PSMB6, ANXA5, MDH2, CSDE1, ARVCF, DBNDD2, IDS, TMEM9B, MED28, OGN, DCN, TMED2, AMOTL1, LIMCH1, UBAP2, TLR3, AGER, ARCN1, EMP3, ENAH, KMT2E, FOXO1, RHOB, ANG, ITGA1,
VCP, R3HDM2, MYLK, RYR2, RPN1, ARL6IP6, ANXA2, GJA5, ANTXR2, RPS12, EXOC4, KDELR3, LOC100737113, CREB5, PFN2, CRIM1, CREB3L2, LOC100154071, CCDC80, RRAGA, CCSER2, COL5A1, POLR2F, GGN, PNISR,
RPRD2, YWHAQ, SVIL, COPG1, NDUFV3, PTP4A1, A0A5G2QKX6_PIG, ARFGAP3, LOC102164863, COL8A1, ssc-miR-499-5p, RALGAPA1, IL33R, ARF1, TEAD1, AIDA, RNF150, ADAMTSL3, TUBB, TRIOBP, SDCBP, MID1, SLA-2, NUCKS1, ZFP36L2,
THBS2, MED13L, G3BP1, MYOF, ICA1L, GLTP, SEL1L, GNA13, KRTCAP2, CLDND1, SLC31A1, VGLL3, RPS9, HSPA5, ST6GAL1, CSRP2, EPHA4, PPP3CB, ZBTB20, SURF4, MED13, NSD3, LTBP1, NFIB, RPL8,
SMARCA5, UBA1, ELOVL5, EEF1B2, GLUL, SEC23A, PRIMA1, SERPINH1, LOC100519675, DIP2C, DYNLL1, LRCH1, SORBS1, ARHGEF9, OSR1, FLNC, PLPP3, CDC45, PDE4D, MICAL3, CRYAB, LGMN, YBX3, PDCD6IP, PXK,
IGFBP7, SLC38A2, DISP1, CAVIN3, TPM2, ssc-miR-202-5p, FXYD6, PTGIS, PIK3R1, TENT5C, EGLN3, SLC29A1, F1S0K0_PIG, A0A286ZUD7_PIG, LGALS9, CCN1, RYK, DAZAP2, POSTN, HSP90AB1, FGFR2, RPS6, IGF1R, FXYD7, GSK3B,
PPP2R1A, H3-3A, HLA-DRA, BCL7C, ALG10, LTBP2, GSC2, NUDT4, MGLL, S100A11, MYO1D, SREBF2, SENP1, HSPB8, PSENEN, SEPTIN5, KLF5, MRPL17, PRDM2, AEBP1, FKBP10, TMSB10, EIF3H, ZEB2, IKZF3,
LRP6, ABHD16A, MICU2, TSC22D3, LGALS2, ASIC1, LOC100621389-5, STT3A, ANTXR1, BAG6, ZAR1, DDX17, NR4A3, TBCD, EBF1, CCND2, PCOLCE, VCAN, SGK1, ANXA11, LOC100510975, CCNT2, MIR574, CCN3, MAOA,
LARP1, MYOZ2, TTLL7, DUSP1, VKORC1, MAX, CDS2, CCDC186, PRRC2A, BSG, ATXN2, RRAS, HBB, TPM1, TMBIM6, CPED1, FHIP2A, CDIPT, ATP1A1, AIMP1, BNIP3L, CYBRD1, CSNK2A1, GET4, IL6ST,
PPP1CC, KIRREL1, PSAP, ATP1B1, RPS5, CALU, B2M, SLAIN2, ATP6V0E1, HSPB6, GYG1, MYL9, AP3M1, KANK4, CD109, ARRDC4, FBLN1, CST3, P4HA1, GPC6, SFRP2, FYCO1, FCGRT, RPL34, LOC100737768,
ITM2B, HNRNPF, ATXN1, HSD17B8, FBXL20, LAMP2, SON, CXCL12, LIX1L, PRDX1, MAPRE2, LOC102165761, SELENOF, ACTG1, SEC24D, LOC100158121-2, LOC100153468, RPS4X, AKAP13, SF3B1, DDX6, FAM3B, BIRC6, TMEM45A, TXNIP,
FUBP1, RPS24, MTCL2, NFE2L2, B4GALT1, RPL4, ZFP36L1, A0A287B6B5_PIG, RNF10, ITGA9, SLA-DMA, MAB21L3, RAB10, ALG11, CNN3, RRBP1, ATF4, EIF4G3, PKIG, POPDC1, PPIE, ATP5MC1, PKM, WWP2, KANK1,
TMEM144, GEM, PSMB4, ARID2, MMADHC, NUDT3, MAPRE1, SLC25A5, ROR1, BRAF, COPA, NPTN, ZYX, ITGA8, SEC31A, PNRC2, MYL12A, RB1CC1, DPYSL2, CD164, BOC, KCNMA1, CHPF2, RBMX, CD47,
LY6G5B, SYNPO2, TM4SF1, SFRP1, UBN2, LOC100624648, USP9X, ADNP, ANXA4, CD9, PLXNA4, TACC1, TGFBR2, ssc-miR-181d-5p, FBXO32, C1QTNF1, ATP11B, SQLE, ITGAV, NELFCD, ATAT1, ABLIM1, NOTCH2, MYADM, NF1,
MAL2, BBX, SRPX, PLXDC1, IGF1, PRRX2, IDH2, CTSB, TET1, TNS1, EIF4H, PABPC1, LOX, TMED10, ADGRL2, LOC100739719, HSP90AA1, BAG3, COPZ2, ATP5IF1, TAB2, LOC100524855, RAD23B, PPIB, PRRX1,
ERP44, PRRC2C, FOXN3, PTPN13, PTPRS, H1-3, CNIH4, ASPN, TENT5A, SPP1, HMGN4, DEGS1, NTRK3, LOC100157018, TNFRSF1B, SLC44A4, PPT2, UBE2H, COL5A2, ATP5F1B, LGALSL, FOS, STAT3, CNGB1, EMP2,
PKN2, SELENOP, RPL36AL, SLK, PPP1CB, MAP1B, LOC100127131, AFF4, RPL10A, ILK, PRKAR2A, REXO2, MEF2A, WDR82, CCNI, DAAM1, ATG4A, NACA, PPP1R2, TNKS2, FLOT1, PIK3C3, FRMD6, STAU2, SERPINA1,
GABARAP, HIPK1, ACTR1A, MSRB3, PDE3A, RND3, ENTPD1, MGP, TNC, RHOJ, LDHB, LIMA1, ACY1, CFH, PI4KA, PI16, UBB, EWSR1, MEF2D, THRB, SLC4A4, THRAP3, CDH13, C1QTNF6, MCL1,
FGL2, ABHD2, BMPR2, KMT2A, EIF4EBP2, ANKRD9, MEAF6, ATF7IP, NRP1, GLT8D1, HIP1, GLIS3, HUWE1, MPPED2, NCOA1, ZBTB17, ESD, IQGAP1, PARVA, LOC100514909, MBNL1, ACTC1, FOXO3, LPCAT3, KCNJ8,
INHA, DLG5, RDX, PPP1R12A, LOC100513889, PICALM, ssc-miR-150, CTNNB1, ACTR2, PCDH7, SLC26A3, FOXK2, MSN, PIAS1, EIF6, SLA-DRB1, PLPP1, CALM1, FERMT2, LENG8, PGRMC2, PBX1, KRT8, CLIC4, PTMA,
PPP2CB, GTF2A2, OTUD5, PLP2, ANPEP, TUT4, PLCB4, DAB2, ADAMTS2, ITM2C, SRF, KIDINS220, I3LBH4_PIG, LRRC28, SRRM2, BMPR1A, RTN3, RPSA, SNU13, UBA3, FRY, TMEM59, TSC22D1, PLD3, FILIP1L,
EFEMP1, AGPAT1, ANKRD17, MDH1, NID1, EIF2A, DYNLL2, GPI, VAPB, ANO6, HIF1A, SGCA, SLA-DQA, ZNF385D, MTSS2, COX6A1, PBX2, NISCH, MMP16, CHP1, BMP4, SETBP1, PGM5, POLDIP3, POU2F1,
CTSH, BAZ2B, TES, HSPG2, HNRNPA1, DHRS3, TET2, USP24, GLG1, JAZF1, GAB1, YEATS2, LTA4H, PGK1, KIFBP, TBL1XR1, TRAK1, ADGRE5, NFE2L1, IGFBP5, CES3, ATF3, GPAT4, LAMB2, DTNA,
QKI, EXT1, SUMO2, OR13G1, PTPRK, OLA1, FTL, PI15, LOC100624650, LPP, DYNLRB1, PCBP2, PRUNE2, SF3A1, KLF12, MAPK1, NICN1, RARRES2, ADAM19, FRYL, SMAD4, GOT2, NT5C2, RPS27, EPAS1,
MCOLN2, DNAJB5, DIAPH2, TRIP12, BHLHE40, NRAS, DDR2, RPL5, PHYH, SAT1, HNRNPUL1, SDC2, KCNMB1, ACTN4, CPXM2, TJP1, AKR1A1, CORO1C, DAD1, ANGPTL2, NTRK2, ABCC9, YWHAZ, MLEC, GPM6B,
NR2F2, VPS28, USP22, CCDC25

Genes annotated directly: confidence 3, Array (64):
- A2M (alpha-2-macroglobulin)
- ACTA2 (actin alpha 2, smooth muscle)
- ACTB (actin beta)
- ACTG2 (actin gamma 2, smooth muscle)
- APP (amyloid beta precursor protein)
- ATP6 (ATP synthase F0 subunit 6)
- ATP8 (ATP synthase F0 subunit 8)
- BGN (biglycan)
- CAV1 (caveolin 1)
- CCN2 (cellular communication network factor 2)
- CFL1 (cofilin 1)
- COL1A2 (collagen type I alpha 2 chain)
- COL3A1 (collagen type III alpha 1 chain)
- COL6A1 (collagen type VI alpha 1 chain)
- COL6A2 (collagen type VI alpha 2 chain)
- COL6A3 (collagen type VI alpha 3 chain)
- COX1 (cytochrome c oxidase subunit I)
- COX2 (cytochrome c oxidase subunit II)
- COX3 (cytochrome c oxidase subunit III)
- CPE (carboxypeptidase E)
- CYTB (cytochrome b)
- DDX39B (DExD-box helicase 39B)
- EEF1A1 (eukaryotic translation elongation factor 1 alpha 1)
- ELN (elastin)
- FBN1 (fibrillin 1)
- FHL1 (four and a half LIM domains 1)
- FKBP1A (FKBP prolyl isomerase 1A)
- FMOD (fibromodulin)
- FN1 (fibronectin 1)
- GAPDH (glyceraldehyde-3-phosphate dehydrogenase)
- GJA1 (gap junction protein alpha 1)
- GNAS (GNAS complex locus)
- HTRA1 (HtrA serine peptidase 1)
- IGF2 (insulin like growth factor 2)
- JAK1 (Janus kinase 1)
- JOSD1 (Josephin domain containing 1)
- LAMC1 (laminin subunit gamma 1)
- LUM (lumican)
- MIR328 (microRNA mir-328)
- MUC13 (mucin 13, cell surface associated)
- ND1 (NADH dehydrogenase subunit 1)
- ND2 (NADH dehydrogenase subunit 2)
- ND3 (NADH dehydrogenase subunit 3)
- ND4 (NADH dehydrogenase subunit 4)
- ND4L (NADH dehydrogenase subunit 4L)
- ND5 (NADH dehydrogenase subunit 5)
- NFAT5 (nuclear factor of activated T cells 5)
- NIBAN1 (niban apoptosis regulator 1)
- PRELP (proline and arginine rich end leucine rich repeat protein)
- RGS5 (regulator of G protein signaling 5)
- RPL19 (ribosomal protein L19)
- RPS3 (ribosomal protein S3)
- SDHB (succinate dehydrogenase complex iron sulfur subunit B)
- SERPINE1 (serpin family E member 1)
- SORBS2 (sorbin and SH3 domain containing 2)
- SPARC (secreted protein acidic and cysteine rich)
- ssc-miR-10a-5p
- SSR2 (signal sequence receptor subunit 2)
- TAGLN (transgelin)
- TIMP2 (TIMP metallopeptidase inhibitor 2)
- TMSB4X (thymosin beta 4 X-linked)
- VCL (vinculin)
- VIM (vimentin)
- YWHAB (tyrosine 3-monooxygenase/tryptophan 5-monooxygenase activation protein beta)

Term: abdominal aorta
Abdominal part of aorta: the distal part of the descending aorta, which is the continuation of the thoracic part and gives rise to the inferior phrenic, lumbar, median sacral, superior and inferior mesenteric, middle suprarenal, renal, and testicular or ovarian arteries, and celiac trunk.
Identifier: BTO:0002976
Parent terms: part of aorta
